PD081450
Homo sapiens, Probes & Drugs

Targets (7):
- RAF1 (Raf-1 proto-oncogene, serine/threonine kinase): biochemical pActivity 7.14
- PDGFRA (platelet derived growth factor receptor alpha): biochemical pActivity 6.65
- KIT (KIT proto-oncogene, receptor tyrosine kinase): biochemical pActivity 6.29
- KDR (kinase insert domain receptor): biochemical pActivity 6.78
- PDGFRB (platelet derived growth factor receptor beta): biochemical pActivity 6.39
- FGFR2 (fibroblast growth factor receptor 2): biochemical pActivity 5.74
- FLT3 (fms related receptor tyrosine kinase 3): biochemical pActivity 8.37; cellular pActivity 8.46
